Organism: Homo sapiens
Source: miEAA, GO Annotations indirect mature

microRNAs (2):
hsa-miR-124-3p, hsa-miR-21-5p

microRNA set: ADP-D-ribose binding (GO:0072570)
